neonatal lethal pontocerebellar hypoplasia, hypotonia, and respiratory insufficiency syndrome
Drosophila melanogaster, Alliance of Genome Resources disease annotations

A syndrome that is characterized in infants showing respiratory insufficiency and almost no spontaneous movement at birth, usually requiring mechanical ventilation and admission to the neonatal intensive care unit and that has material basis in compound heterozygous mutation in the ATAD3A gene on chromosome 1p36.33.

Identifier: DOID:0081396
Synonyms: PHRINL; PHRINL syndrome
Parent terms: is a autosomal recessive disease; is a pontocerebellar hypoplasia; is a respiratory failure; is a syndrome; is a Muscle Hypotonia
Evidence codes: IEA electronic annotation

Associated genes (1):
- bor (belphegor): implicated via orthology, IEA based on ATAD3A (Hsa)
